Set: Congenital Fibrosis Of The Extraocular Muscles
Species: Homo sapiens
Database: Harmonizome dataset DisGeNET Gene-Disease Associations
Link: https://www.disgenet.org/browser/0/1/0/C1302995
Set type: disease
Association: gene-disease associations curated from genetic association studies
Measurement: genetic association by data aggregation from genome-wide association and other genetic association studies

Genes (13):
ECEL1 FRMD7 KANK1 KIF16B KIF21A MAP1B MYF5 PAX6 PHOX2A RYR1 SEMA6A TUBB2B TUBB3
